Transcription factor: AT5G66940 (part 4 of 6)
Species: Arabidopsis thaliana
Database: AGRIS AtRegNet

DAP-seq targets, PMID 27203113, continued:
AT4G08455, AT4G08460, AT4G08485, AT4G08490, AT4G08510, AT4G08530, AT4G08540, AT4G08570, AT4G08593, AT4G08630, AT4G08640, AT4G08645, AT4G08650, AT4G08690, AT4G08691, AT4G08692, AT4G08695, AT4G08730, AT4G08750, AT4G08760, AT4G08765, AT4G08790, AT4G08800, AT4G08820, AT4G08830,
AT4G08850, AT4G08860, AT4G08868, AT4G08869, AT4G08872, AT4G08875, AT4G08876, AT4G08910, AT4G08945, AT4G08949, AT4G08960, AT4G08967, AT4G08990, AT4G09040, AT4G09070, AT4G09090, AT4G09130, AT4G09146, AT4G09150, AT4G09160, AT4G09170, AT4G09190, AT4G09300, AT4G09340, AT4G09360,
AT4G09390, AT4G09432, AT4G09440, AT4G09452, AT4G09462, AT4G09490, AT4G09500, AT4G09540, AT4G09580, AT4G09587, AT4G09640, AT4G09644, AT4G09647, AT4G09660, AT4G09690, AT4G09700, AT4G09750, AT4G09770, AT4G09790, AT4G09860, AT4G09870, AT4G09875, AT4G09880, AT4G09890, AT4G09930,
AT4G09950, AT4G09965, AT4G10030, AT4G10050, AT4G10060, AT4G10130, AT4G10190, AT4G10200, AT4G10201, AT4G10210, AT4G10220, AT4G10230, AT4G10260, AT4G10265, AT4G10270, AT4G10290, AT4G10320, AT4G10360, AT4G10370, AT4G10390, AT4G10414, AT4G10440, AT4G10480, AT4G10490, AT4G10500,
AT4G10507, AT4G10530, AT4G10613, AT4G10630, AT4G10650, AT4G10655, AT4G10680, AT4G10695, AT4G10740, AT4G10810, AT4G10845, AT4G10890, AT4G10895, AT4G10925, AT4G10940, AT4G11030, AT4G11040, AT4G11120, AT4G11160, AT4G11170, AT4G11175, AT4G11190, AT4G11200, AT4G11210, AT4G11211,
AT4G11230, AT4G11290, AT4G11300, AT4G11310, AT4G11320, AT4G11340, AT4G11375, AT4G11385, AT4G11393, AT4G11400, AT4G11410, AT4G11440, AT4G11450, AT4G11540, AT4G11550, AT4G11560, AT4G11630, AT4G11655, AT4G11670, AT4G11680, AT4G11745, AT4G11750, AT4G11790, AT4G11800, AT4G11810,
AT4G11870, AT4G11876, AT4G11910, AT4G11911, AT4G11940, AT4G11945, AT4G11950, AT4G11970, AT4G11990, AT4G12050, AT4G12060, AT4G12065, AT4G12090, AT4G12100, AT4G12115, AT4G12140, AT4G12160, AT4G12190, AT4G12210, AT4G12240, AT4G12260, AT4G12275, AT4G12280, AT4G12290, AT4G12334,
AT4G12360, AT4G12370, AT4G12405, AT4G12410, AT4G12423, AT4G12426, AT4G12432, AT4G12450, AT4G12490, AT4G12500, AT4G12510, AT4G12520, AT4G12540, AT4G12580, AT4G12650, AT4G12690, AT4G12740, AT4G12750, AT4G12790, AT4G12810, AT4G12820, AT4G12825, AT4G12830, AT4G12840, AT4G12917,
AT4G12950, AT4G12980, AT4G13000, AT4G13030, AT4G13040, AT4G13100, AT4G13120, AT4G13150, AT4G13180, AT4G13200, AT4G13210, AT4G13263, AT4G13264, AT4G13266, AT4G13270, AT4G13285, AT4G13330, AT4G13360, AT4G13400, AT4G13450, AT4G13455, AT4G13470, AT4G13500, AT4G13505, AT4G13530,
AT4G13572, AT4G13580, AT4G13590, AT4G13600, AT4G13620, AT4G13630, AT4G13650, AT4G13710, AT4G13720, AT4G13780, AT4G13960, AT4G13990, AT4G13992, AT4G13996, AT4G14020, AT4G14060, AT4G14096, AT4G14135, AT4G14160, AT4G14200, AT4G14250, AT4G14251, AT4G14290, AT4G14301, AT4G14305,
AT4G14320, AT4G14330, AT4G14345, AT4G14350, AT4G14358, AT4G14368, AT4G14370, AT4G14380, AT4G14390, AT4G14403, AT4G14420, AT4G14450, AT4G14470, AT4G14480, AT4G14530, AT4G14548, AT4G14615, AT4G14620, AT4G14622, AT4G14650, AT4G14661, AT4G14730, AT4G14740, AT4G14743, AT4G14746,
AT4G14780, AT4G14819, AT4G14820, AT4G14900, AT4G14920, AT4G14930, AT4G14980, AT4G14990, AT4G15000, AT4G15020, AT4G15050, AT4G15053, AT4G15061, AT4G15080, AT4G15120, AT4G15140, AT4G15150, AT4G15160, AT4G15165, AT4G15240, AT4G15242, AT4G15260, AT4G15270, AT4G15390, AT4G15420,
AT4G15430, AT4G15590, AT4G15610, AT4G15620, AT4G15630, AT4G15640, AT4G15650, AT4G15660, AT4G15670, AT4G15680, AT4G15690, AT4G15700, AT4G15715, AT4G15720, AT4G15730, AT4G15750, AT4G15755, AT4G15775, AT4G15830, AT4G15840, AT4G15930, AT4G15953, AT4G15970, AT4G15975, AT4G15990,
AT4G16000, AT4G16008, AT4G16040, AT4G16045, AT4G16050, AT4G16070, AT4G16090, AT4G16100, AT4G16105, AT4G16140, AT4G16141, AT4G16146, AT4G16162, AT4G16180, AT4G16200, AT4G16240, AT4G16355, AT4G16380, AT4G16410, AT4G16444, AT4G16447, AT4G16451, AT4G16460, AT4G16475, AT4G16490,
AT4G16500, AT4G16540, AT4G16550, AT4G16560, AT4G16563, AT4G16580, AT4G16610, AT4G16650, AT4G16660, AT4G16670, AT4G16680, AT4G16720, AT4G16745, AT4G16748, AT4G16750, AT4G16765, AT4G16770, AT4G16790, AT4G16800, AT4G16807, AT4G16830, AT4G16850, AT4G16870, AT4G16935, AT4G17000,
AT4G17070, AT4G17100, AT4G17140, AT4G17150, AT4G17215, AT4G17240, AT4G17245, AT4G17250, AT4G17310, AT4G17350, AT4G17360, AT4G17370, AT4G17390, AT4G17410, AT4G17420, AT4G17440, AT4G17486, AT4G17505, AT4G17565, AT4G17587, AT4G17620, AT4G17660, AT4G17670, AT4G17690, AT4G17700,
AT4G17718, AT4G17720, AT4G17765, AT4G17780, AT4G17800, AT4G17810, AT4G17900, AT4G17915, AT4G17940, AT4G17960, AT4G17990, AT4G17998, AT4G18000, AT4G18030, AT4G18070, AT4G18150, AT4G18180, AT4G18250, AT4G18260, AT4G18280, AT4G18282, AT4G18335, AT4G18340, AT4G18380, AT4G18422,
AT4G18460, AT4G18500, AT4G18520, AT4G18530, AT4G18570, AT4G18596, AT4G18630, AT4G18660, AT4G18720, AT4G18810, AT4G18815, AT4G18820, AT4G18840, AT4G18850, AT4G18870, AT4G18900, AT4G18930, AT4G18940, AT4G18975, AT4G19050, AT4G19060, AT4G19095, AT4G19110, AT4G19112, AT4G19150,
AT4G19160, AT4G19180, AT4G19191, AT4G19200, AT4G19220, AT4G19250, AT4G19300, AT4G19360, AT4G19380, AT4G19400, AT4G19410, AT4G19430, AT4G19440, AT4G19450, AT4G19460, AT4G19500, AT4G19510, AT4G19520, AT4G19530, AT4G19570, AT4G19590, AT4G19670, AT4G19720, AT4G19730, AT4G19740,
AT4G19750, AT4G19760, AT4G19780, AT4G19800, AT4G19829, AT4G19880, AT4G19890, AT4G19925, AT4G19930, AT4G19940, AT4G19950, AT4G19970, AT4G20040, AT4G20095, AT4G20190, AT4G20200, AT4G20210, AT4G20230, AT4G20310, AT4G20320, AT4G20340, AT4G20350, AT4G20430, AT4G20730, AT4G20770,
AT4G20790, AT4G20800, AT4G20830, AT4G20840, AT4G20930, AT4G20970, AT4G20980, AT4G21020, AT4G21215, AT4G21216, AT4G21240, AT4G21310, AT4G21360, AT4G21363, AT4G21366, AT4G21420, AT4G21437, AT4G21500, AT4G21580, AT4G21605, AT4G21660, AT4G21700, AT4G21740, AT4G21745, AT4G21780,
AT4G21870, AT4G21890, AT4G21895, AT4G21902, AT4G21910, AT4G21920, AT4G21950, AT4G21970, AT4G22020, AT4G22060, AT4G22160, AT4G22165, AT4G22170, AT4G22190, AT4G22212, AT4G22214, AT4G22233, AT4G22250, AT4G22280, AT4G22285, AT4G22290, AT4G22310, AT4G22360, AT4G22370, AT4G22440,
AT4G22485, AT4G22490, AT4G22513, AT4G22520, AT4G22545, AT4G22580, AT4G22592, AT4G22620, AT4G22730, AT4G22758, AT4G22760, AT4G22770, AT4G22785, AT4G22790, AT4G22860, AT4G22900, AT4G22960, AT4G22980, AT4G22990, AT4G23000, AT4G23040, AT4G23080, AT4G23110, AT4G23120, AT4G23340,
AT4G23350, AT4G23370, AT4G23380, AT4G23390, AT4G23440, AT4G23460, AT4G23470, AT4G23500, AT4G23520, AT4G23530, AT4G23610, AT4G23670, AT4G23680, AT4G23720, AT4G23740, AT4G23770, AT4G23840, AT4G23860, AT4G23870, AT4G23930, AT4G24015, AT4G24025, AT4G24050, AT4G24060, AT4G24090,
AT4G24140, AT4G24170, AT4G24175, AT4G24231, AT4G24265, AT4G24290, AT4G24310, AT4G24420, AT4G24430, AT4G24480, AT4G24550, AT4G24565, AT4G24590, AT4G24610, AT4G24700, AT4G24710, AT4G24750, AT4G24780, AT4G24790, AT4G24820, AT4G24840, AT4G24860, AT4G24910, AT4G24970, AT4G24973,
AT4G24977, AT4G25030, AT4G25070, AT4G25160, AT4G25170, AT4G25210, AT4G25310, AT4G25315, AT4G25330, AT4G25400, AT4G25410, AT4G25433, AT4G25580, AT4G25610, AT4G25620, AT4G25690, AT4G25790, AT4G25835, AT4G25870, AT4G25920, AT4G25930, AT4G25980, AT4G26020, AT4G26040, AT4G26060,
AT4G26095, AT4G26120, AT4G26130, AT4G26210, AT4G26280, AT4G26400, AT4G26470, AT4G26483, AT4G26488, AT4G26490, AT4G26540, AT4G26550, AT4G26580, AT4G26620, AT4G26630, AT4G26660, AT4G26675, AT4G26701, AT4G26710, AT4G26830, AT4G26910, AT4G26940, AT4G26950, AT4G26980, AT4G26990,
AT4G27050, AT4G27220, AT4G27240, AT4G27250, AT4G27270, AT4G27340, AT4G27350, AT4G27400, AT4G27415, AT4G27435, AT4G27450, AT4G27480, AT4G27510, AT4G27560, AT4G27590, AT4G27595, AT4G27620, AT4G27660, AT4G27720, AT4G27740, AT4G27870, AT4G27875, AT4G27890, AT4G27900, AT4G27980,
AT4G28005, AT4G28100, AT4G28150, AT4G28160, AT4G28290, AT4G28300, AT4G28330, AT4G28340, AT4G28370, AT4G28380, AT4G28400, AT4G28410, AT4G28430, AT4G28564, AT4G28650, AT4G28690, AT4G28703, AT4G28775, AT4G28780, AT4G28800, AT4G28811, AT4G28815, AT4G28840, AT4G28930, AT4G28940,
AT4G29000, AT4G29020, AT4G29035, AT4G29090, AT4G29100, AT4G29103, AT4G29110, AT4G29200, AT4G29240, AT4G29281, AT4G29360, AT4G29450, AT4G29550, AT4G29560, AT4G29600, AT4G29640, AT4G29650, AT4G29654, AT4G29680, AT4G29710, AT4G29735, AT4G29750, AT4G29790, AT4G29890, AT4G29920,
AT4G29930, AT4G29950, AT4G29980, AT4G30020, AT4G30040, AT4G30130, AT4G30150, AT4G30170, AT4G30250, AT4G30260, AT4G30310, AT4G30320, AT4G30330, AT4G30350, AT4G30400, AT4G30410, AT4G30470, AT4G30500, AT4G30600, AT4G30630, AT4G30670, AT4G30690, AT4G30770, AT4G30790, AT4G30820,
AT4G30825, AT4G30940, AT4G30970, AT4G30990, AT4G30993, AT4G31000, AT4G31010, AT4G31020, AT4G31030, AT4G31060, AT4G31100, AT4G31110, AT4G31115, AT4G31140, AT4G31240, AT4G31248, AT4G31260, AT4G31280, AT4G31290, AT4G31320, AT4G31330, AT4G31360, AT4G31410, AT4G31441, AT4G31450,
AT4G31460, AT4G31640, AT4G31660, AT4G31740, AT4G31760, AT4G31830, AT4G31860, AT4G31880, AT4G31930, AT4G32000, AT4G32020, AT4G32030, AT4G32050, AT4G32110, AT4G32140, AT4G32160, AT4G32175, AT4G32270, AT4G32290, AT4G32295, AT4G32330, AT4G32340, AT4G32360, AT4G32370, AT4G32378,
AT4G32420, AT4G32440, AT4G32470, AT4G32475, AT4G32510, AT4G32530, AT4G32600, AT4G32620, AT4G32670, AT4G32700, AT4G32780, AT4G32785, AT4G32790, AT4G32800, AT4G32820, AT4G32860, AT4G32870, AT4G32920, AT4G32930, AT4G32950, AT4G32960, AT4G32970, AT4G32990, AT4G33040, AT4G33070,
AT4G33080, AT4G33110, AT4G33130, AT4G33145, AT4G33150, AT4G33160, AT4G33170, AT4G33230, AT4G33290, AT4G33380, AT4G33420, AT4G33440, AT4G33550, AT4G33560, AT4G33565, AT4G33590, AT4G33690, AT4G33700, AT4G33740, AT4G33760, AT4G33770, AT4G33780, AT4G33800, AT4G33830, AT4G33840,
AT4G33870, AT4G33890, AT4G33900, AT4G33905, AT4G33960, AT4G33980, AT4G33985, AT4G34065, AT4G34090, AT4G34140, AT4G34220, AT4G34320, AT4G34400, AT4G34420, AT4G34500, AT4G34540, AT4G34555, AT4G34560, AT4G34588, AT4G34600, AT4G34630, AT4G34690, AT4G34750, AT4G34760, AT4G34770,
AT4G34790, AT4G34800, AT4G34810, AT4G34881, AT4G34950, AT4G34975, AT4G35070, AT4G35080, AT4G35110, AT4G35120, AT4G35130, AT4G35240, AT4G35270, AT4G35295, AT4G35360, AT4G35370, AT4G35380, AT4G35500, AT4G35510, AT4G35530, AT4G35720, AT4G35725, AT4G35733, AT4G35750, AT4G35810,
AT4G35820, AT4G35850, AT4G35905, AT4G35940, AT4G35987, AT4G36032, AT4G36050, AT4G36105, AT4G36150, AT4G36170, AT4G36180, AT4G36230, AT4G36270, AT4G36370, AT4G36430, AT4G36440, AT4G36460, AT4G36470, AT4G36520, AT4G36530, AT4G36550, AT4G36560, AT4G36580, AT4G36590, AT4G36600,
AT4G36640, AT4G36750, AT4G36790, AT4G36840, AT4G36850, AT4G36860, AT4G36925, AT4G36945, AT4G36970, AT4G36980, AT4G36988, AT4G37022, AT4G37080, AT4G37095, AT4G37100, AT4G37180, AT4G37190, AT4G37220, AT4G37235, AT4G37240, AT4G37250, AT4G37280, AT4G37290, AT4G37295, AT4G37380,
AT4G37432, AT4G37445, AT4G37510, AT4G37520, AT4G37530, AT4G37550, AT4G37553, AT4G37570, AT4G37608, AT4G37660, AT4G37690, AT4G37820, AT4G37830, AT4G37850, AT4G37860, AT4G37880, AT4G37900, AT4G37950, AT4G38030, AT4G38050, AT4G38052, AT4G38100, AT4G38200, AT4G38215, AT4G38340,
AT4G38350, AT4G38370, AT4G38410, AT4G38480, AT4G38520, AT4G38660, AT4G38670, AT4G38730, AT4G38760, AT4G38780, AT4G38790, AT4G38810, AT4G38860, AT4G38900, AT4G38930, AT4G38950, AT4G38980, AT4G39020, AT4G39040, AT4G39160, AT4G39170, AT4G39190, AT4G39195, AT4G39230, AT4G39240,
AT4G39270, AT4G39300, AT4G39345, AT4G39360, AT4G39380, AT4G39420, AT4G39550, AT4G39600, AT4G39630, AT4G39670, AT4G39672, AT4G39675, AT4G39690, AT4G39700, AT4G39720, AT4G39750, AT4G39753, AT4G39760, AT4G39780, AT4G39790, AT4G39795, AT4G39810, AT4G39830, AT4G39840, AT4G39860,
AT4G39870, AT4G39880, AT4G39900, AT4G39952, AT4G39970, AT4G39985, AT4G40011, AT4G40045, AT4G40050, AT4G40080, AT5G01010, AT5G01020, AT5G01030, AT5G01050, AT5G01090, AT5G01110, AT5G01140, AT5G01170, AT5G01175, AT5G01200, AT5G01210, AT5G01225, AT5G01230, AT5G01250, AT5G01260,
AT5G01300, AT5G01320, AT5G01350, AT5G01365, AT5G01380, AT5G01430, AT5G01445, AT5G01470, AT5G01480, AT5G01660, AT5G01700, AT5G01715, AT5G01720, AT5G01732, AT5G01740, AT5G01800, AT5G01849, AT5G01850, AT5G01860, AT5G01880, AT5G01881, AT5G01890, AT5G01910, AT5G01950, AT5G01990,
AT5G02021, AT5G02220, AT5G02330, AT5G02340, AT5G02350, AT5G02385, AT5G02430, AT5G02435, AT5G02440, AT5G02460, AT5G02480, AT5G02550, AT5G02570, AT5G02580, AT5G02590, AT5G02640, AT5G02680, AT5G02730, AT5G02740, AT5G02760, AT5G02890, AT5G02910, AT5G02920, AT5G03020, AT5G03110,
AT5G03130, AT5G03140, AT5G03180, AT5G03230, AT5G03250, AT5G03310, AT5G03320, AT5G03330, AT5G03370, AT5G03380, AT5G03390, AT5G03400, AT5G03430, AT5G03440, AT5G03445, AT5G03460, AT5G03495, AT5G03560, AT5G03580, AT5G03590, AT5G03600, AT5G03610, AT5G03620, AT5G03640, AT5G03660,
AT5G03668, AT5G03750, AT5G03775, AT5G03795, AT5G03830, AT5G03850, AT5G03870, AT5G03880, AT5G03890, AT5G03900, AT5G03905, AT5G03990, AT5G04020, AT5G04045, AT5G04080, AT5G04090, AT5G04120, AT5G04160, AT5G04210, AT5G04267, AT5G04270, AT5G04310, AT5G04320, AT5G04350, AT5G04460,
AT5G04480, AT5G04500, AT5G04550, AT5G04610, AT5G04650, AT5G04680, AT5G04730, AT5G04750, AT5G04780, AT5G04810, AT5G04860, AT5G04880, AT5G04885, AT5G04910, AT5G04980, AT5G05010, AT5G05020, AT5G05030, AT5G05050, AT5G05090, AT5G05130, AT5G05140, AT5G05180, AT5G05190, AT5G05220,
AT5G05230, AT5G05310, AT5G05350, AT5G05365, AT5G05420, AT5G05530, AT5G05570, AT5G05650, AT5G05657, AT5G05790, AT5G05795, AT5G05830, AT5G05840, AT5G05880, AT5G05960, AT5G05965, AT5G06010, AT5G06020, AT5G06043, AT5G06060, AT5G06110, AT5G06125, AT5G06180, AT5G06260, AT5G06278,
AT5G06330, AT5G06360, AT5G06370, AT5G06380, AT5G06470, AT5G06480, AT5G06560, AT5G06570, AT5G06610, AT5G06660, AT5G06670, AT5G06685, AT5G06700, AT5G06750, AT5G06790, AT5G06805, AT5G06810, AT5G06830, AT5G06970, AT5G07020, AT5G07040, AT5G07152, AT5G07170, AT5G07260, AT5G07310,
AT5G07322, AT5G07330, AT5G07360, AT5G07400, AT5G07410, AT5G07420, AT5G07430, AT5G07475, AT5G07490, AT5G07580, AT5G07620, AT5G07650, AT5G07675, AT5G07685, AT5G07710, AT5G07790, AT5G07800, AT5G07810, AT5G07860, AT5G07910, AT5G07940, AT5G07970, AT5G07980, AT5G08010, AT5G08075,
AT5G08139, AT5G08180, AT5G08230, AT5G08240, AT5G08350, AT5G08360, AT5G08390, AT5G08430, AT5G08440, AT5G08450, AT5G08460, AT5G08480, AT5G08500, AT5G08505, AT5G08520, AT5G08540, AT5G08630, AT5G08650, AT5G08660, AT5G08690, AT5G08750, AT5G08770, AT5G09210, AT5G09225, AT5G09270,
AT5G09310, AT5G09340, AT5G09345, AT5G09370, AT5G09430, AT5G09445, AT5G09450, AT5G09460, AT5G09461, AT5G09462, AT5G09463, AT5G09540, AT5G09620, AT5G09700, AT5G09720, AT5G09755, AT5G09770, AT5G09780, AT5G09800, AT5G09840, AT5G09850, AT5G09876, AT5G09880, AT5G09960, AT5G10020,
AT5G10040, AT5G10110, AT5G10130, AT5G10160, AT5G10200, AT5G10210, AT5G10235, AT5G10278, AT5G10290, AT5G10310, AT5G10350, AT5G10455, AT5G10504, AT5G10570, AT5G10580, AT5G10590, AT5G10625, AT5G10630, AT5G10650, AT5G10710, AT5G10730, AT5G10750, AT5G10780, AT5G10800, AT5G10820,
AT5G10890, AT5G10950, AT5G10960, AT5G10970, AT5G10980, AT5G11010, AT5G11020, AT5G11027, AT5G11070, AT5G11080, AT5G11090, AT5G11130, AT5G11140, AT5G11220, AT5G11240, AT5G11242, AT5G11325, AT5G11360, AT5G11370, AT5G11410, AT5G11460, AT5G11470, AT5G11475, AT5G11500, AT5G11560,
AT5G11660, AT5G11750, AT5G11760, AT5G11780, AT5G11840, AT5G11910, AT5G11960, AT5G11970, AT5G11990, AT5G12043, AT5G12050, AT5G12060, AT5G12085, AT5G12110, AT5G12150, AT5G12190, AT5G12220, AT5G12240, AT5G12310, AT5G12340, AT5G12350, AT5G12360, AT5G12400, AT5G12410, AT5G12420,
AT5G12440, AT5G12450, AT5G12460, AT5G12470, AT5G12880, AT5G12890, AT5G12900, AT5G12910, AT5G12920, AT5G12950, AT5G12970, AT5G13030, AT5G13090, AT5G13140, AT5G13181, AT5G13225, AT5G13240, AT5G13250, AT5G13370, AT5G13560, AT5G13590, AT5G13620, AT5G13760, AT5G13770, AT5G13810,
AT5G13845, AT5G13880, AT5G13980, AT5G14090, AT5G14120, AT5G14140, AT5G14160, AT5G14210, AT5G14230, AT5G14350, AT5G14360, AT5G14370, AT5G14410, AT5G14470, AT5G14480, AT5G14495, AT5G14500, AT5G14580, AT5G14610, AT5G14690, AT5G14700, AT5G14710, AT5G14720, AT5G14770, AT5G14790,
AT5G14880, AT5G14890, AT5G14920, AT5G14940, AT5G14970, AT5G15010, AT5G15022, AT5G15040, AT5G15070, AT5G15120, AT5G15140, AT5G15200, AT5G15240, AT5G15254, AT5G15260, AT5G15265, AT5G15270, AT5G15300, AT5G15340, AT5G15360, AT5G15390, AT5G15560, AT5G15640, AT5G15660, AT5G15670,
AT5G15680, AT5G15740, AT5G15750, AT5G15790, AT5G15815, AT5G15845, AT5G15870, AT5G15940, AT5G15950, AT5G15990, AT5G15995, AT5G16010, AT5G16030, AT5G16070, AT5G16090, AT5G16110, AT5G16120, AT5G16200, AT5G16230, AT5G16240, AT5G16280, AT5G16286, AT5G16360, AT5G16450, AT5G16470,
AT5G16500, AT5G16520, AT5G16550, AT5G16567, AT5G16590, AT5G16610, AT5G16660, AT5G16680, AT5G16700, AT5G16720, AT5G16740, AT5G16800, AT5G16880, AT5G17040, AT5G17070, AT5G17073, AT5G17080, AT5G17190, AT5G17233, AT5G17270, AT5G17340, AT5G17390, AT5G17410, AT5G17440, AT5G17460,
AT5G17470, AT5G17560, AT5G17570, AT5G17590, AT5G17600, AT5G17650, AT5G17660, AT5G17700, AT5G17730, AT5G17760, AT5G17795, AT5G17820, AT5G17830, AT5G17840, AT5G17847, AT5G17850, AT5G17900, AT5G17960, AT5G17980, AT5G18005, AT5G18065, AT5G18130, AT5G18160, AT5G18180, AT5G18190,
AT5G18230, AT5G18250, AT5G18260, AT5G18310, AT5G18340, AT5G18400, AT5G18420, AT5G18460, AT5G18470, AT5G18490, AT5G18500, AT5G18525, AT5G18540, AT5G18550, AT5G18590, AT5G18610, AT5G18661, AT5G18720, AT5G18750, AT5G18755, AT5G18770, AT5G18840, AT5G18900, AT5G18920, AT5G18940,
AT5G18950, AT5G18980, AT5G18990, AT5G19060, AT5G19070, AT5G19090, AT5G19095, AT5G19120, AT5G19130, AT5G19165, AT5G19172, AT5G19250, AT5G19257, AT5G19440, AT5G19480, AT5G19485, AT5G19500, AT5G19510, AT5G19640, AT5G19700, AT5G19720, AT5G19740, AT5G19810, AT5G19830, AT5G19875,
AT5G19880, AT5G19900, AT5G19960, AT5G19970, AT5G20030, AT5G20045, AT5G20060, AT5G20080, AT5G20100, AT5G20110, AT5G20120, AT5G20181, AT5G20225, AT5G20260, AT5G20310, AT5G20450, AT5G20460, AT5G20500, AT5G20580, AT5G20600, AT5G20610, AT5G20670, AT5G20700, AT5G20736, AT5G20760,
AT5G20810, AT5G20820, AT5G20840, AT5G20860, AT5G20885, AT5G20940, AT5G20950, AT5G21030, AT5G21090, AT5G21100, AT5G21105, AT5G21110, AT5G21125, AT5G21222, AT5G21280, AT5G21378, AT5G21535, AT5G21900, AT5G21910, AT5G21940, AT5G21950, AT5G21970, AT5G22070, AT5G22090, AT5G22100,
AT5G22140, AT5G22150, AT5G22160, AT5G22190, AT5G22210, AT5G22310, AT5G22340, AT5G22390, AT5G22400, AT5G22430, AT5G22460, AT5G22470, AT5G22490, AT5G22530, AT5G22545, AT5G22550, AT5G22555, AT5G22560, AT5G22620, AT5G22720, AT5G22730, AT5G22760, AT5G22780, AT5G22791, AT5G22810,
AT5G22850, AT5G22860, AT5G22920, AT5G22930, AT5G22970, AT5G22990, AT5G23027, AT5G23100, AT5G23110, AT5G23130, AT5G23170, AT5G23212, AT5G23235, AT5G23240, AT5G23250, AT5G23280, AT5G23340, AT5G23350, AT5G23360, AT5G23370, AT5G23380, AT5G23390, AT5G23400, AT5G23405, AT5G23430,
AT5G23460, AT5G23470, AT5G23480, AT5G23510, AT5G23610, AT5G23665, AT5G23700, AT5G23760, AT5G23820, AT5G23830, AT5G23840, AT5G23850, AT5G23900, AT5G23908, AT5G23910, AT5G23920, AT5G23955, AT5G23970, AT5G23989, AT5G24000, AT5G24060, AT5G24070, AT5G24100, AT5G24130, AT5G24155,
AT5G24165, AT5G24190, AT5G24200, AT5G24210, AT5G24220, AT5G24230, AT5G24250, AT5G24260, AT5G24313, AT5G24316, AT5G24318, AT5G24320, AT5G24355, AT5G24390, AT5G24430, AT5G24460, AT5G24570, AT5G24580, AT5G24600, AT5G24620, AT5G24680, AT5G24690, AT5G24735, AT5G24760, AT5G24870,
AT5G24879, AT5G24880, AT5G24890, AT5G24915, AT5G24940, AT5G24990, AT5G25040, AT5G25050, AT5G25102, AT5G25170, AT5G25200, AT5G25210, AT5G25240, AT5G25265, AT5G25270, AT5G25280, AT5G25290, AT5G25305, AT5G25360, AT5G25410, AT5G25415, AT5G25475, AT5G25490, AT5G25500, AT5G25510,
AT5G25530, AT5G25560, AT5G25590, AT5G25615, AT5G25625, AT5G25754, AT5G25757, AT5G25770, AT5G25800, AT5G25820, AT5G25840, AT5G25920, AT5G25960, AT5G26050, AT5G26080, AT5G26090, AT5G26100, AT5G26160, AT5G26190, AT5G26220, AT5G26250, AT5G26260, AT5G26280, AT5G26286, AT5G26300,
AT5G26330, AT5G26610, AT5G26617, AT5G26620, AT5G26622, AT5G26630, AT5G26670, AT5G26673, AT5G26680, AT5G26710, AT5G26730, AT5G26731, AT5G26740, AT5G26770, AT5G26800, AT5G26810, AT5G26830, AT5G26840, AT5G26848, AT5G26912, AT5G27037, AT5G27220, AT5G27238, AT5G27345, AT5G27370,
AT5G27470, AT5G27530, AT5G27603, AT5G27606, AT5G27650, AT5G27690, AT5G27700, AT5G27705, AT5G27750, AT5G27800, AT5G27820, AT5G27830, AT5G27850, AT5G27860, AT5G27889, AT5G27900, AT5G27902, AT5G27930, AT5G27965, AT5G27970, AT5G28010, AT5G28040, AT5G28052, AT5G28053, AT5G28060,
AT5G28090, AT5G28140, AT5G28145, AT5G28170, AT5G28176, AT5G28190, AT5G28225, AT5G28230, AT5G28237, AT5G28250, AT5G28253, AT5G28260, AT5G28262, AT5G28280, AT5G28285, AT5G28288, AT5G28300, AT5G28400, AT5G28450, AT5G28463, AT5G28465, AT5G28469, AT5G28470, AT5G28487, AT5G28497,
AT5G28500, AT5G28515, AT5G28524, AT5G28525, AT5G28527, AT5G28535, AT5G28545, AT5G28560, AT5G28570, AT5G28580, AT5G28600, AT5G28605, AT5G28620, AT5G28630, AT5G28637, AT5G28642, AT5G28644, AT5G28660, AT5G28662, AT5G28664, AT5G28670, AT5G28671, AT5G28672, AT5G28690, AT5G28698,
AT5G28700, AT5G28720, AT5G28765, AT5G28773, AT5G28785, AT5G28823, AT5G28850, AT5G28860, AT5G28865, AT5G28880, AT5G28886, AT5G28888, AT5G28890, AT5G28894, AT5G28897, AT5G28910, AT5G28927, AT5G28935, AT5G28940, AT5G28950, AT5G28970, AT5G29015, AT5G29026, AT5G29030, AT5G29031,
AT5G29033, AT5G29058, AT5G29075, AT5G29090, AT5G29550, AT5G29613, AT5G29635, AT5G29807, AT5G29890, AT5G29975, AT5G30060, AT5G30380, AT5G30390, AT5G30428, AT5G30584, AT5G31302, AT5G31412, AT5G31804, AT5G32410, AT5G32440, AT5G32450, AT5G32470, AT5G32522, AT5G32569, AT5G32580,
AT5G32594, AT5G32605, AT5G32616, AT5G32628, AT5G32654, AT5G32678, AT5G32690, AT5G32702, AT5G32875, AT5G33000, AT5G33070, AT5G33251, AT5G33253, AT5G33270, AT5G33280, AT5G33285, AT5G33300, AT5G33306, AT5G33315, AT5G33330, AT5G33350, AT5G33360, AT5G33365, AT5G33370, AT5G33381,
AT5G33393, AT5G33402, AT5G33405, AT5G33410, AT5G33421, AT5G33427, AT5G33428, AT5G33432, AT5G33624, AT5G33715, AT5G34431, AT5G34560, AT5G34800, AT5G34828, AT5G34835, AT5G34840, AT5G34846, AT5G34847, AT5G34849, AT5G34852, AT5G34854, AT5G34857, AT5G34858, AT5G34864, AT5G34866,
AT5G34867, AT5G34871, AT5G34880, AT5G34882, AT5G34925, AT5G34930, AT5G34945, AT5G34960, AT5G35073, AT5G35100, AT5G35110, AT5G35111, AT5G35118, AT5G35120, AT5G35130, AT5G35150, AT5G35160, AT5G35170, AT5G35180, AT5G35195, AT5G35200, AT5G35207, AT5G35280, AT5G35332, AT5G35334,
AT5G35339, AT5G35340, AT5G35375, AT5G35380, AT5G35400, AT5G35413, AT5G35416, AT5G35420, AT5G35425, AT5G35430, AT5G35460, AT5G35470, AT5G35475, AT5G35495, AT5G35525, AT5G35540, AT5G35560, AT5G35580, AT5G35601, AT5G35603, AT5G35605, AT5G35610, AT5G35643, AT5G35657, AT5G35690
